Cell type: M2 macrophage, Pancreas, Pancreatic Ductal Adenocarcinoma
Species: Mus musculus
Database: CellMarker 2.0
Cell Ontology: CL:0000890
Papers: Cadherin 11 Promotes Immunosuppression and Extracellular Matrix Deposition to Support Growth of Pancreatic Tumors and Resistance to Gemcitabine in Mice. Gastroenterology 2020 (PMID 33307028)
Tissue: Pancreas
Condition: Pancreatic Ductal Adenocarcinoma

Marker genes (6):
- Arg1 (arginase, liver): experiment (PMID 33307028)
- Chil3 (chitinase-like 3): experiment (PMID 33307028)
- II1r2: experiment (PMID 33307028)
- Irf4 (interferon regulatory factor 4): experiment (PMID 33307028)
- Mrc1 (mannose receptor, C type 1): experiment (PMID 33307028)
- Tgfb1 (transforming growth factor, beta 1): experiment (PMID 33307028)
